Gene list: ZCCHC9
Species: Homo sapiens
Database: Enrichr library BioPlex 2017
Set type: proteins that physically interact with the named protein or belong to its complex
Resource: http://bioplex.hms.harvard.edu/

Genes (12):
- H2AX (H2A.X variant histone)
- ZNF2 (zinc finger protein 2)
- NOP53 (NOP53 ribosome biogenesis factor)
- GPATCH4 (G-patch domain containing 4 (gene/pseudogene))
- BHLHA15 (basic helix-loop-helix family member a15)
- E4F1 (E4F transcription factor 1)
- H1-4 (H1.4 linker histone, cluster member)
- ZC3H3 (zinc finger CCCH-type containing 3)
- NIFK (nucleolar protein interacting with the FHA domain of MKI67)
- SURF2 (surfeit 2)
- H1-6 (H1.6 linker histone, cluster member)
- MAK16 (MAK16 homolog)
